Organism: Mus musculus
Source: RegNetwork

Targets (5):
Sox17, Nkx2-1, Alx4, Dlx1, Ccnd1

Regulator: Foxa1 (forkhead box A1)
